DNA replication factor A complex
Canis lupus familiaris, Gene Ontology annotations

A conserved heterotrimeric complex that binds nonspecifically to single-stranded DNA and is required for multiple processes in eukaryotic DNA metabolism, including DNA replication, DNA repair, and recombination. In all eukaryotic organisms examined the complex is composed of subunits of approximately 70, 30, and 14 kDa.

Identifier: GO:0005662
Synonyms: replication protein A; RPA
Parent terms: is a nuclear protein-containing complex; part of nuclear replisome
Aspect: cellular component
Evidence codes: IBA biological aspect of ancestor; IEA electronic annotation

Genes annotated directly (3):
- A0A8I3NBB6: part of, IBA; IEA
- RPA2 (replication protein A2): part of, IEA
- RPA3 (replication protein A3): part of, IBA; IEA

Genes annotated directly: colocalizes with, IEA (7):
BCAS2, CDC5L, HELB, PLRG1, SMARCAL1, TONSL, XPA
